# impaired synaptic plasticity

Organism: Mus musculus
Source: Mouse Genome Informatics, Mammalian Phenotype annotations of single-gene genotypes

decrease or inability of a synapse to change its strength as a result of successive activations

Genes whose perturbation gives this phenotype (49):
- Adcy1 (adenylate cyclase 1): Adcy1<brl>/Adcy1<brl> PMID:16525048
- Add2 (adducin 2): Add2<tm1Llp>/Add2<tm1Llp> PMID:15728854
- Adgrb1 (adhesion G protein-coupled receptor B1): Adgrb1<tm1Egvm>/Adgrb1<tm1Egvm> PMID:25751059
- Bdnf (brain derived neurotrophic factor): Bdnf<tm1Tbn>/Bdnf<tm1Tbn> PMID:7568031; Bdnf<tm1Tbn>/Bdnf<+> PMID:7568031
- Caln1 (calneuron 1): Caln1<em1Mrkr>/Caln1<em1Mrkr> PMID:37355986
- Cdh2 (cadherin 2): Cdh2<em1Obir>/Cdh2<em1Obir> PMID:34702855
- Clcn3 (chloride channel, voltage-sensitive 3): Clcn3<tm1Tjj>/Clcn3<tm1Tjj> PMID:11182090
- Clip2 (CAP-GLY domain containing linker protein 2): Clip2<tm1.1Gal>/Clip2<tm1.1Gal> PMID:12195424; Clip2<tm1.1Gal>/Clip2<+> PMID:12195424
- Cpne6 (copine VI): Cpne6<tm1.1Rueg>/Cpne6<tm1.1Rueg> PMID:27194588
- Dbn1 (drebrin 1): Dbn1<tm1.1Lbc>/Dbn1<tm1.1Lbc> PMID:25865831
- Dpysl4 (dihydropyrimidinase-like 4): Dpysl4<tm1Ttq>/Dpysl4<tm1Ttq> PMID:17785607
- Ehmt1 (euchromatic histone methyltransferase 1): Ehmt1<tm1Yshk>/Ehmt1<+> PMID:23175442
- Elfn1 (leucine rich repeat and fibronectin type III, extracellular 1): Elfn1<tm1.1Jaru>/Elfn1<tm1.1Jaru> PMID:25047565
- Fmr1 (fragile X messenger ribonucleoprotein 1): Fmr1<tm1.1Ics>/Fmr1<tm1.1Ics> PMID:33692361
- Ftsj1 (FtsJ RNA 2'-O-methyltransferase 1): Ftsj1<tm1Tomik>/Y PMID:33771871
- Gria1 (glutamate receptor, ionotropic, AMPA1 (alpha 1)): Gria1<tm1Rsp>/Gria1<tm1Rsp> PMID:15541312
- Gria2 (glutamate receptor, ionotropic, AMPA2 (alpha 2)): Gria2<tm3.1Rsp>/Gria2<tm3.1Rsp> PMID:15541312; Gria2<tm1Rlh>/Gria2<tm1Rlh> PMID:15797551
- Grin2b (glutamate receptor, ionotropic, NMDA2B (epsilon 2)): Grin2b<tm1Tya>/Grin2b<tm1Tya> PMID:16710293
- Grn (granulin): Grn<tm1Blrl>/Grn<tm1Blrl> PMID:22062772
- Jade2 (jade family PHD finger 2): Jade2<em1Cya>/Jade2<em1Cya> PMID:36008159
- Kif17 (kinesin family member 17): Kif17<tm1Noh>/Kif17<tm1Noh> PMID:21521616
- Kif3b (kinesin family member 3B): Kif3b<tm1Noh>/Kif3b<+> PMID:31746486
- Ksr1 (kinase suppressor of ras 1): Ksr1<tm1Shaw>/Ksr1<tm1Shaw> PMID:16731514
- Map6 (microtubule-associated protein 6): Map6<tm1Job>/Map6<tm1Job> PMID:12231625
- Mbnl2 (muscleblind like splicing factor 2): Mbnl2<tm1.1Sws>/Mbnl2<tm1.1Sws> PMID:22884328
- Mtnr1b (melatonin receptor 1B): Mtnr1b<tm1Drw>/Mtnr1b<tm1Drw> PMID:16203090
- Nlgn3 (neuroligin 3): Nlgn3<tm1Rhn>/Y PMID:22983708
- Nr2f1 (nuclear receptor subfamily 2, group F, member 1): Nr2f1<tm1Mjts>/Nr2f1<+> PMID:31600777
- Nrgn (neurogranin): Nrgn<tm1Kph>/Nrgn<tm1Kph> PMID:11016969
- Nsmf (NMDA receptor synaptonuclear signaling and neuronal migration factor): Nsmf<tm1.2Mrkr>/Nsmf<tm1.2Mrkr> PMID:26977770
- Ntrk2 (neurotrophic tyrosine kinase, receptor, type 2): Ntrk2<tm1Mini>/Ntrk2<tm1Mini> PMID:12367511
- Pick1 (protein interacting with C kinase 1): Pick1<tm1Rlh>/Pick1<tm1Rlh> PMID:15797551
- Pip5k1c (phosphatidylinositol-4-phosphate 5-kinase, type 1 gamma): Pip5k1c<tm1Pdc>/Pip5k1c<tm1Pdc> PMID:15386003
- Plat (plasminogen activator, tissue): Plat<tm1Mlg>/Plat<tm1Mlg> PMID:12524546
- Rasgrf1 (RAS protein-specific guanine nucleotide-releasing factor 1): Rasgrf1<tm1Kln>/Rasgrf1<tm1Kln> PMID:9384379
- Rbfox3 (RNA binding protein, fox-1 homolog (C. elegans) 3): Rbfox3<tm1a(EUCOMM)Hmgu>/Rbfox3<tm1a(EUCOMM)Hmgu> PMID:26619789
- Rims1 (regulating synaptic membrane exocytosis 1): Rims1<tm1Sud>/Rims1<tm1Sud> PMID:16525048; Rims1<tm3.1Sud>/Rims1<tm3.1Sud> PMID:19074017
- Shank3 (SH3 and multiple ankyrin repeat domains 3): Shank3<tm1Yhj>/Shank3<tm1Yhj> PMID:21558424; Shank3<tm1Cmpl>/Shank3<tm1Cmpl> PMID:26134648; Shank3<tm2Cmpl>/Shank3<tm2Cmpl> PMID:27492494; 1 more
- Srcin1 (SRC kinase signaling inhibitor 1): Srcin1<tm1Fdc>/Srcin1<tm1Fdc> PMID:24453341
- Stx1a (syntaxin 1A (brain)): Stx1a<tm1Migar>/Stx1a<+> PMID:24136198
- Syngap1 (synaptic Ras GTPase activating protein 1 homolog (rat)): Syngap1<tm1Grnt>/Syngap1<+> PMID:12427827
- Syngr1 (synaptogyrin 1): Syngr1<tm1Sud>/Syngr1<tm1Sud> PMID:10595519
- Thrb (thyroid hormone receptor beta): Thrb<tm1Ehs>/Thrb<tm1Ehs> PMID:24932806
- Tnc (tenascin C): Tnc<tm1Msch>/Tnc<tm1Msch> PMID:12177213
- Trmt10a (tRNA methyltransferase 10A): Trmt10a<em1Tomik>/Trmt10a<em1Tomik> PMID:38950903
- Usp14 (ubiquitin specific peptidase 14): Usp14<ax-J>/Usp14<ax-J> PMID:12368914
- Vldlr (very low density lipoprotein receptor): Vldlr<tm1Her>/Vldlr<tm1Her> PMID:12167620
- Ythdf1 (YTH N6-methyladenosine RNA binding protein 1): Ythdf1<em1Chhe>/Ythdf1<em1Chhe> PMID:30401835
- Zdhhc7 (zinc finger, DHHC domain containing 7): Zdhhc7<tm1.1Wqz>/Zdhhc7<tm1.1Wqz> PMID:31183559

Identifier: MP:0001900
Parent terms: is a abnormal synaptic plasticity; is a impaired synaptic physiology
